Gene list: MP:0000753 paralysis
Species: Mus musculus
Database: Enrichr library MGI Mammalian Phenotype 2017
Set type: genes associated with a phenotype

Genes (33):
- Afg3l2 (AFG3-like AAA ATPase 2)
- Aire (autoimmune regulator)
- Aspa (aspartoacylase)
- Cacna1a (calcium channel, voltage-dependent, P/Q type, alpha 1A subunit)
- Cln6 (ceroid-lipofuscinosis, neuronal 6)
- Cln8 (CLN8 transmembrane ER and ERGIC protein)
- Clp1 (CLP1, cleavage and polyadenylation factor I subunit)
- Cth (cystathionine gamma lyase)
- Cx3cr1 (C-X3-C motif chemokine receptor 1)
- Dync1h1 (dynein cytoplasmic 1 heavy chain 1)
- Egr2 (early growth response 2)
- Glb1 (galactosidase, beta 1)
- Hgs (HGF-regulated tyrosine kinase substrate)
- Hoxa1 (homeobox A1)
- Hoxb1 (homeobox B1)
- Hoxb2 (homeobox B2)
- Htt (huntingtin)
- Ltn1 (listerin E3 ubiquitin protein ligase 1)
- Mgat2 (mannoside acetylglucosaminyltransferase 2)
- Mpz (myelin protein zero)
- Mymk (myomaker, myoblast fusion factor)
- Nfasc (neurofascin)
- Nmnat2 (nicotinamide nucleotide adenylyltransferase 2)
- Plod1 (procollagen-lysine, 2-oxoglutarate 5-dioxygenase 1)
- Ptbp2 (polypyrimidine tract binding protein 2)
- Ryr1 (ryanodine receptor 1, skeletal muscle)
- Scarb2 (scavenger receptor class B, member 2)
- Scn8a (sodium channel, voltage-gated, type VIII, alpha)
- Sptbn4 (spectrin beta, non-erythrocytic 4)
- Stac3 (SH3 and cysteine rich domain 3)
- Tbce (tubulin-specific chaperone E)
- Uchl1 (ubiquitin carboxy-terminal hydrolase L1)
- Usp14 (ubiquitin specific peptidase 14)
